inositol monophosphate phosphatase activity
Rattus norvegicus, Gene Ontology annotations

Catalysis of the reaction: myo-inositol phosphate + H2O = myo-inositol + phosphate.

Identifier: GO:0052834
Parent terms: is a inositol phosphate phosphatase activity
Child terms with annotated genes: inositol monophosphate 1-phosphatase activity (2); inositol monophosphate 3-phosphatase activity (2); inositol monophosphate 4-phosphatase activity (3)
Aspect: molecular function
Evidence codes: IDA direct assay; IEA electronic annotation; ISO sequence orthology; ISS sequence or structural similarity

Genes annotated directly (2):
- Impa1 (inositol monophosphatase 1): enables, IDA PMID:9462881; IEA; ISO
- Impa2 (inositol monophosphatase 2): enables, IEA; ISS; ISO

Further genes annotated to more specific terms (1):
Inpp5f
